# negative regulation of cardiac muscle cell myoblast differentiation

Organism: Sus scrofa
Source: Gene Ontology annotations
Aspect: biological process
Evidence codes: IEA electronic annotation

Any process that stops, prevents or reduces the frequency, rate or extent of cardiac muscle cell myoblast differentiation.

Genes annotated directly (1):
- PRICKLE1 (prickle planar cell polarity protein 1): involved in, IEA

Identifier: GO:2000691
Synonyms: negative regulation of myocardial precursor cell differentiation
Parent terms: is a negative regulation of myoblast differentiation; is a negative regulation of cardioblast differentiation; is a regulation of cardiac muscle cell myoblast differentiation
Regulates: negatively regulates cardiac muscle cell myoblast differentiation
